GO0061298 retina vasculature development in camera type eye
Mus musculus, miEAA, miRWalk GO mature

microRNAs (9):
- mmu-miR-503-5p
- mmu-miR-223-3p
- mmu-miR-362-5p
- mmu-miR-340-5p
- mmu-miR-370-3p
- mmu-miR-219a-5p
- mmu-let-7b-5p
- mmu-miR-455-3p
- mmu-miR-149-5p
